Therapeutic Target Database, clinical trial target

Drugs by highest clinical status
Phase 3: RTB101

Function: Acts as a coactivator, in the SIK/TORC signaling pathway, being active when dephosphorylated and acts independently of CREB1 'Ser-133' phosphorylation. Enhances the interaction of CREB1 with TAF4. Regulates the expression of specific CREB-activated genes such as the steroidogenic gene, StAR. Potent coactivator of PGC1alpha and inducer of mitochondrial biogenesis in muscle cells. In the hippocampus, involved in late-phase long-term potentiation (L-LTP) maintenance at the Schaffer collateral-CA1 synapses. May be required for dendritic growth of developing cortical neurons. In concert with SIK1, regulates the light-induced entrainment of the circadian clock. In response to light stimulus, coactivates the CREB-mediated transcription of PER1 which plays an important role in the photic entrainment of the circadian clock. Transcriptional coactivator for CREB1 which activates transcription through both consensus and variant cAMP response element (CRE) sites.
Synonyms: WAMTP1; Transducer of regulated cAMP response elementbinding protein 1; Transducer of regulated cAMP response element-binding protein 1; Transducer of CREB protein 1; TORC1; TORC-1; Mucoepidermoid carcinoma translocated protein 1; MECT1; KIAA0616; CREBregulated transcription coactivator 1
Gene: CRTC1
Target: CREB-regulated transcription coactivator 1 (TORC1)
